# Middle East respiratory syndrome

Organism: Caenorhabditis elegans
Source: Alliance of Genome Resources disease annotations
Evidence codes: IEA electronic annotation

A Coronavirus infectious disease that is characterized by severe respiratory illness, including fever, cough, and shortness of breath and that has material basis in Middle East respiratory syndrome-related coronavirus (MERS-CoV, Betacoronavirus cameli).

Associated genes (1):
- dpf-1 (Dipeptidyl peptidase family member 1): implicated via orthology, IEA based on DPP4 (Hsa), Dpp4 (Mmu); IEA based on DPP4 (Hsa)

Identifier: DOID:0080642
Synonyms: MERS; MERS (Middle East respiratory syndrome)
Parent terms: is a Coronavirus infectious disease
